GO term: unidimensional cell growth
Species: Rattus norvegicus
Database: Gene Ontology annotations
Description: The process in which a cell irreversibly increases in size in one [spatial] dimension or along one axis, resulting in the morphogenesis of the cell.
Identifier: GO:0009826
Synonyms: cell growth along one axis; cell growth in one dimension; cell morphogenesis by unidimensional growth; polar cell growth; polarized cell growth
Parent terms: is a cell morphogenesis; is a cell growth; is a developmental growth involved in morphogenesis
Child terms with annotated genes: cell tip growth (1)
Aspect: biological process
Evidence codes: ISO sequence orthology

Genes annotated directly (3):
- Bin3 (bridging integrator 3): involved in, ISO
- Cadm1 (cell adhesion molecule 1): acts upstream of or within, ISO
- Epb41l5 (erythrocyte membrane protein band 4.1 like 5): acts upstream of or within, ISO

Further genes annotated to more specific terms (1):
- Edn2 (endothelin 2)
